UM-UC-14
Homo sapiens, Enrichr library DepMap WG CRISPR Screens Broad CellLines 2019

Set type: genes whose CRISPR knockout reduces the fitness of a cancer cell line
Resource: https://depmap.org/

Genes (394):
AAAS, ABCD4, ABCG1, ACD, ACTG1, ACTR3, ADAT3, ADNP, ADSS2, ANKRD11, ANKS6, APC, ARF1, ARHGEF7, ARID3A, ARMC5, ASPM, ATM, ATP1B3, BAZ1B, BBLN, BCAN, BCL2L2, BET1, BIRC2,
BPNT1, BRD2, BTAF1, C12orf56, C16orf86, C18ORF21, C19orf25, C3orf38, CAB39, CAPRIN1, CASC3, CCDC12, CCDC43, CCNC, CCP110, CD2BP2, CDK12, CDK4, CENPP, CENPS, CEP55, CEP97, CEPT1, CFAP410, CHRND,
CHTF18, CIP2A, CIT, CLK2, CNTNAP1, COG6, COG7, COIL, COMMD3, CREBZF, CSDE1, CST6, CTC1, CTDNEP1, CWC25, CYFIP1, DDN, DDRGK1, DDX39B, DERL2, DHX29, DNAJB12, DNAJC13, DNM1, DNMT1,
DOLPP1, DPF2, DPH1, DPH5, DPP7, DPPA2, DPPA3, DSCC1, EAF1, EAPP, EFR3A, EIF4E2, EIF5AL1, ELP4, EME1, EML2-AS1, EP300, EPC2, ERCC4, ESPN, ESRP1, ESRRA, ETAA1, EXO1, EXT1,
EXT2, FAAP100, FAAP24, FADD, FAM229A, FANCA, FANCC, FANCF, FANCG, FANCL, FANCM, FBXO28, FBXW7, FDX2, FETUB, FGFR3, FIBP, FIS1, FLII, FLOT1, FOXC2, FOXK1, FOXL2, FPGS, FRG1,
FZR1, GEMIN2, GET4, GGNBP2, GIGYF2, GLRX3, GPATCH1, GPHRA, GPR179, GRHL2, GTF2F1, GTF2H2, GTF3C3, H1-1, H2AC14, H2AC18, H2AC7, H2BC10, H2BC12, H2BC15, H2BC3, H3-3B, HEATR3, HEXIM1, HNRNPA0,
HNRNPCL1, HNRNPUL2, HS6ST1, HTR7, IER3IP1, IFNLR1, IGF1R, IGF2BP2, ILK, INO80B, INPP5K, INS, INTS12, IPO5, IQGAP3, IRF2BP2, ITGA3, JHY, KCNK4, KCTD10, KIF20A, KLF5, KLF7, KMT2D, KNTC1,
KPNA4, KPNA6, KRT17, KRTAP10-9, LAMTOR1, LARP1, LARP4, LCE1E, LCMT1, LCN10, LCN6, LENG1, LIMS1, LIN52, LRWD1, LST1, LTB4R2, LTBP3, MAEA, MAP1LC3B, MAP3K7, MBNL1, MBTD1, MCM10, MCRS1,
MED25, MED27, MED31, METTL23, MEX3A, MGAT1, MIB1, MIMS1, MINDY2, MKRN2OS, MMACHC, MOK, MRPL23, MRPL44, MRPL46, MRPL48, MRPL51, MRPS2, MRPS28, MRPS30, MSRB1, MTR, MUS81, MYCBP, MYO18A,
NAA30, NAA40, NAV1, NBN, NCOA4, NEMF, NISCH, NKX2-5, NPIPA5, NPIPB6, NSMCE4A, NUFIP1, OGFOD1, OGFR, OR1E2, OR2A1, OR8A1, OSBP, OVOL2, PABIR1, PAGR1, PALB2, PAXIP1, PCNT, PCNX3,
PDCD6IP, PDE6B, PEF1, PI4KB, PIGS, PIK3CA, POLE3, POLQ, PPARG, PPME1, PPP1R14B, PPP6R3, PRMT7, PROCA1, PRODH, PSAT1, PSMD9, PTAR1, PTCD1, PTDSS1, PTTG1, PXN, RAB11A, RAB18, RAD1,
RAD54L, RAD54L2, RANBP3, RANBP9, RASGRP1, RB1CC1, RBM15, RBM33, RBM34, RELA, RFK, RIF1, RMI2, RNF139, RNF31, RNH1, RPS10, RPUSD4, RRAGA, RXRA, SAP130, SCGB1D1, SCNM1, SCYL1, SDF2L1,
SET, SFR1, SGPP1, SLC1A5, SLC25A28, SLC2A1, SLC33A1, SLC35B2, SLC35E2A, SLC38A2, SLC39A10, SLC3A2, SLF1, SLMAP, SLX1A, SLX4, SMARCA4, SNAI2, SNAP29, SNRPA, SNRPB2, SP2, SREBF1, ST20, STAG1,
STN1, STRA13, STX4, SUCO, SUDS3, SUPT3H, TADA1, TAF1A, TAF4, TAF6L, TAPT1, TBL1XR1, TBX3, TEAD3, TEKT2, TFPT, TIGD1, TIPRL, TLCD1, TMED10, TMEM127, TMEM167A, TNPO1, TOMM70, TOX4,
TP63, TRAF2, TRIM46, TRIT1, TRNP1, TSC22D2, TSSK3, TYMS, UBE2O, UBE2Z, UCHL5, UCN, UPF3A, USE1, UXS1, VCPIP1, VPS16, VPS39, VPS4A, VPS4B, VPS54, VPS8, WASHC3, WASHC5, WBP4,
WDR48, WDR54, WDR83, WRAP53, XRCC1, XRCC4, XYLT2, YPEL1, YTHDF2, ZC3H13, ZC3HC1, ZDHHC16, ZDHHC24, ZNF133, ZNF335, ZNF367, ZNF593, ZNF622, ZNF638
